GO term: vacuolar membrane
Species: Xenopus laevis
Database: Gene Ontology annotations
Description: The lipid bilayer surrounding the vacuole and separating its contents from the cytoplasm of the cell.
Identifier: GO:0005774
Parent terms: is a bounding membrane of organelle; part of vacuole
Child terms with annotated genes: autophagosome membrane (19); vacuolar proton-transporting V-type ATPase complex (12); PAS complex (1); Ragulator complex (7); lytic vacuole membrane (177)
Aspect: cellular component
Evidence codes: IEA electronic annotation

Genes annotated directly: located in, IEA (7):
- abcc13.L (ATP binding cassette subfamily C member 13 L homeolog)
- abcc6.L (ATP binding cassette subfamily C member 6 L homeolog)
- atp6v0c.L (ATPase, H+ transporting, lysosomal 16kDa, V0 subunit c L homeolog)
- atp6v0c.S (ATPase, H+ transporting, lysosomal 16kDa, V0 subunit c S homeolog)
- tmem138.L (transmembrane protein 138 L homeolog)
- vmp1.L (vacuole membrane protein 1 L homeolog)
- XB5937757.L (uncharacterized XB5937757 L homeolog)

Further genes annotated to more specific terms (203):
lamtor3l.L, tbc1d7.L, borcs8.S, atp6v0a4.L, plekhm2.S, dram1.L, spns1.S, abca5.L, rheb.S, clcn3.L, tmem150b.S, slc15a4.S, slc48a1.S, lamp1.L, litaf.S, fnip2.L, rragc.S, lamtor3.L, borcs5.L, acp2.S, slc30a3.L, spns1.L, slc17a9.S, rheb.L, bri3.L,
slc66a1.L, slc30a2.L, seh1l.S, lamp2.L, XB5947741.L, rnf167.L, vps16.S, tm9sf1.L, sort1.S, slc11a1.L, vopp1.S, atp6v0a2.L, tmem59.L, laptm4b.S, tm9sf1.S, tmem192.L, trim23.L, slc12a9.L, map1lc3b.S, slc37a3.L, vamp7.S, cdip1.L, cd63.L, slc66a1l.S, ctns.L,
rab39b.S, marchf8.L, slc36a4.L, pip4p1.S, arl8b.S, rab7a.L, ap5m1.L, mfsd8.L, vopp1.L, tcirg1.L, tmem9b.S, wdr24.L, borcs7.S, lrrc8a.S, sar1a.S, atg9a.L, laptm4b.L, fnip2.S, lamp1.S, tmem45b.S, atp6ap2.S, kics2.L, vamp7.L, gpr143.L, lmbrd1.L,
rnf167.S, vps18.S, lamtor5.S, flcn.S, slc46a3.L, slc2a6.L, atp6v1g2.S, vps33a.L, syt7.L, marchf8.S, slc38a9.L, slc49a4.S, gba1.L, tmem106b.S, sppl2b.S, atp6v1h.L, slc38a9.S, slc30a4.L, atp6ap2.L, cd63.S, slc49a4.L, mapkap1.L, tm6sf1.L, atp13a2.L, gpr143.S,
kics2.S, slc15a4.L, tab2.S, atp6v1g1.S, slc38a7.L, lrrc8e.L, snap29.S, rnf13.S, atp6v1g3.L, lamp2.S, rnf152.L, pip4p2.L, litafd.L, rab7a.S, lamtor2.S, tpcn2.L, atp6v1g3.S, litafd.S, slc17a9.L, glmp.S, slc30a4.S, atp6v1h.S, tspan1.L, rab39b.L, slc39a14.S,
clcn3.S, rab24.L, rab12.L, kcnk6.S, plekhm1.S, arl10b.L, p2rx4.L, abcb6.L, slc39a14.L, sec13.S, abhd6.S, gpr137b.L, pip4p1.L, meak7.L, vac14.L, vps33b.L, kxd1.L, sar1a.L, tspan1.S, slc66a1l.L, atp6v0a1.S, tab2.L, lamtor1.S, mfsd1.L, rragd.S,
abhd6.L, tmem150b.L, spag9.S, slc17a5.L, mapkap1.S, vps33a.S, arl8b.L, atg9a.S, tmem9b.L, trim23.S, neu1.L, tmem59.S, glmp.L, lamtor4.S, gpr137c.S, rnf13.L, slc30a2.S, seh1l.L, slc17a5.S, tpcn1.L, snap29.L, rab30.S, vps41.S, fnip1.S, lrrc8a.L,
tmem106b.L, rab30.L, abcb9.L, lrrc8c.L, mtor.L, slc48a1.L, gpr137c.L, tsc2.L, rab24.S, atp6v1g2.L, kcnk6.L, slc11a2.L, rnf152.S, rragd.L, lrrc8d.S, marchf2.S, sec13.L, atp6v0a1.L, lamtor2.L, rab12.S, pip4p2.S, abca2.L, m6pr.L, map1lc3a.L, cln3.L,
sar1b.L, litaf.L, lrrc8d.L
